Disease: autosomal dominant hyaline body myopathy
Species: Caenorhabditis elegans
Database: Alliance of Genome Resources disease annotations
Description: A hyaline body myopathy that has material basis in heterozygous mutation in MYH7 on 14q11.2.
Identifier: DOID:0111269
Synonyms: autosomal dominant myosin storage congenital myopathy 7A; CMYO7A; CMYP7A; congenital myopathy 7A; MSMA; myopathy with lysis of type I myofibrils
Parent terms: is a autosomal dominant disease; is a scapuloperoneal myopathy; is a hyaline body myopathy
Evidence codes: IEA electronic annotation

Associated genes (5):
- unc-54 (Myosin-4): implicated via orthology, IEA based on MYH7 (Hsa), Mhc (Dme)
- myo-1 (Myosin-1): implicated via orthology, IEA based on MYH7 (Hsa), Mhc (Dme)
- myo-3 (Myosin-3): implicated via orthology, IEA based on Mhc (Dme)
- myo-2 (Myosin-2): implicated via orthology, IEA based on MYH7 (Hsa), Mhc (Dme)
- myo-5 (MYOsin heavy chain structural genes): implicated via orthology, IEA based on MYH7 (Hsa), Mhc (Dme)
